Organism: Homo sapiens
Source: Harmonizome dataset PFOCR Pathway Figure Associations 2023
Set type: pathway

Genes (9):
- TBK1 (TANK binding kinase 1)
- TRAF2 (TNF receptor associated factor 2)
- TRAF3 (TNF receptor associated factor 3)
- IRF3 (interferon regulatory factor 3)
- TLR4 (toll like receptor 4)
- TLR3 (toll like receptor 3)
- NOD2 (nucleotide binding oligomerization domain containing 2)
- BAX (BCL2 associated X, apoptosis regulator)
- TRAF6 (TNF receptor associated factor 6)

Gene set: PMC3058407__F1
Antiviral apoptotic pathway is mediated by IRF-3 and Bax (Pathway Figure Optical Character Recognition, )
Study: PMC3058407
Link: https://pfocr.wikipathways.org/figures/PMC3058407__F1.html
